Gene set: PMC4330385-supp Gkv024 nar-03005-x-2014-File010.pdf-150-ZNF787 ZNF787
Species: Homo sapiens
Database: Enrichr library Rummagene transcription factors
Study: PMC4330385
Set type: gene sets mined from supplementary tables of open-access papers
Resource: https://rummagene.com/

Genes (14):
- ZNF551 (zinc finger protein 551)
- SIRPB1 (signal regulatory protein beta 1)
- TGM3 (transglutaminase 3)
- SIRPG (signal regulatory protein gamma)
- DNAAF9 (dynein axonemal assembly factor 9)
- ZNF787 (zinc finger protein 787)
- UBOX5 (U-box domain containing 5)
- CHMP2A (charged multivesicular body protein 2A)
- ADAM33 (ADAM metallopeptidase domain 33)
- ZNF324B (zinc finger protein 324B)
- ZNF444 (zinc finger protein 444)
- SIRPA (signal regulatory protein alpha)
- PDYN (prodynorphin)
- ZNF324 (zinc finger protein 324)
